# retinal rod cell development

Organism: Canis lupus familiaris
Source: Gene Ontology annotations
Aspect: biological process
Evidence codes: IBA biological aspect of ancestor; IEA electronic annotation; ISS sequence or structural similarity

Development of a rod cell, one of the sensory cells in the eye that reacts to the presence of light. Rod cells contain the photopigment rhodopsin or porphyropsin and are responsible for vision in dim light.

Genes annotated directly (5):
- SAMD7 (sterile alpha motif domain containing 7): involved in, IEA
- NRL (neural retina leucine zipper): involved in, IBA; IEA
- RPGRIP1L (RPGRIP1 like): involved in, IEA
- RP1 (RP1 axonemal microtubule associated): involved in, IEA; ISS
- RPGRIP1 (RPGR interacting protein 1): involved in, IEA

Identifier: GO:0046548
Parent terms: is a eye photoreceptor cell development; part of retinal rod cell differentiation
